PRPS2
Homo sapiens, miEAA, miRTarBase mature

microRNAs (3):
- hsa-miR-192-5p
- hsa-miR-215-5p
- hsa-miR-26b-5p
